Organism: Gallus gallus
Source: Gene Ontology annotations
Aspect: biological process
Evidence codes: IEA electronic annotation; ISS sequence or structural similarity

Genes annotated directly (2):
- CFAP58 (cilia and flagella associated protein 58): involved in, IEA
- CFAP65 (cilia and flagella associated protein 65): involved in, IEA; ISS

GO term: sperm mitochondrial sheath assembly
The assembly and organization of the sperm mitochondrial sheath, the tightly packed helical sheath of ATP-producing mitochondria restricted to the midpiece of the sperm flagellum.
Identifier: GO:0120317
Parent terms: is a cellular component assembly; part of sperm flagellum assembly
